Gene set: Endometriosis
Species: Homo sapiens
Database: Harmonizome dataset CTD Gene-Disease Associations
Description: The growth of functional endometrial tissue in anatomic sites outside the uterine body. It most often occurs in the pelvic organs. (Experimental Factor Ontology, EFO_0001065)
Link: http://ctdbase.org/detail.go?type=disease&acc=MESH:D004715
Set type: disease
Association: gene-disease associations by manual literature curation
Measurement: association by literature curation

Genes (159):
CYP26A1 MED14 MED16 MED17 HLA-DPB1 OLFM4 TNC DICER1 PRL SLC16A6 PAX2 NCOR1 OSR2 UST TMT1A AKR1C2 SCGB3A1 RBPJ AKR1C1 TOB1 SLC20A1 DIO2 ITGB3BP C1R ABI3BP
IGFBP6 STC2 CCNE2 MTA1 MTA2 PRLR PTGER4 PTGER2 PTGFR FBLN1 TGFB2 NR2C2 NR2C1 AKR1C3 IMPA2 RXFP1 ESR2 SPARCL1 CYB5A IL1R1 IL7R LTF IFNGR1 ANO4 SLC1A1
CNIH3 FMO2 DUSP1 ACTA2 MIR21 FKBP5 GPX3 SUCLG2 ARNT GREB1 ERRFI1 TRH EGFR FAM180A NR3C2 NR3C1 ABCC9 ABCC4 ENPP1 NTRK3 SMPDL3A KLF13 ELAVL1 IFIT1 CLDN1
IDO1 CXCL14 TACSTD2 VCAN ITGA2 SST IGF1 COPS2 HERC5 MAOA MAOB ITGB8 ITGB1 LRRK2 FOS CD55 HSD17B2 HSD17B1 NDNF LMOD1 RASGRP1 AKR1B1 IL15 RASL11A NRP1
LAMB1 CNR1 DKK1 SRD5A1 SRD5A2 TAGLN NR1D2 CFD ENDO1 PLA2G2A NR5A1 PGR FBN1 NCOA6 NCOA1 RGS4 THRA CDKN2B-AS1 KRAS KLF9 PAPPA DCSTAMP HS3ST3B1 ANKRD1 NEDD4L
DEPP1 NEFM CD226 MED1 MED4 AREG NR2F6 NR2F2 ANKH NR4A1 HBEGF PTGS2 BMP7 SLC7A8 DDX5 BRD8 TXNIP IGFBP1 SELENOP HDAC2 HDAC1 PLXNC1 RARB ARHGAP28 SULF2
MYLIP IHH FOXO1 CYP19A1 RORB CPM SLC40A1 CTNNB1 LHB
